# SR-973

Organism: Homo sapiens
Source: Probes & Drugs

Targets (15):
- ADAM17 (ADAM metallopeptidase domain 17): biochemical pActivity 8.4
- APH1A (aph-1A gamma-secretase subunit): cellular pActivity 6.7
- APH1B (aph-1B gamma-secretase subunit): cellular pActivity 6.7
- APP (amyloid beta precursor protein): cellular pActivity 6.7
- MMP1 (matrix metallopeptidase 1): biochemical pActivity 7.68
- MMP10 (matrix metallopeptidase 10): biochemical pActivity 6.72
- MMP13 (matrix metallopeptidase 13): biochemical pActivity 8.0
- MMP14 (matrix metallopeptidase 14): biochemical pActivity 5.92
- MMP2 (matrix metallopeptidase 2): biochemical pActivity 8.15
- MMP7 (matrix metallopeptidase 7): biochemical pActivity 6.18
- MMP9 (matrix metallopeptidase 9): biochemical pActivity 8.3
- NCSTN (nicastrin): cellular pActivity 6.7
- PSEN1 (presenilin 1): cellular pActivity 6.7
- PSEN2 (presenilin 2): cellular pActivity 6.7
- PSENEN (presenilin enhancer, gamma-secretase subunit): cellular pActivity 6.7
